Organism: Mus musculus
Source: Alliance of Genome Resources disease annotations
Evidence codes: IEA electronic annotation

Associated genes (1):
- Axin1 (axin 1): implicated via orthology, IEA based on AXIN1 (Hsa)

Further genes annotated to more specific terms (2):
Sost, Tmem53

Disease: craniodiaphyseal dysplasia
An osteosclerosis that results in increased calcium concentration located in skull which decreases the size of cranium foramina and cervical spinal canal.
Identifier: DOID:0080032
Parent terms: is a osteosclerosis; is a Craniofacial Abnormalities
Child terms with annotated genes: autosomal dominant craniodiaphyseal dysplasia (1); craniotubular dysplasia Ikegawa type (1)
